# GW830263A

Organism: Homo sapiens
Source: Probes & Drugs

Targets (13):
- AURKA (aurora kinase A): inhibitor; biochemical pActivity 6.52
- AURKB (aurora kinase B): inhibitor; biochemical pActivity 6.61
- AURKC (aurora kinase C): inhibitor
- DDR1 (discoidin domain receptor tyrosine kinase 1): inhibitor; biochemical pActivity 6.09
- DDR2 (discoidin domain receptor tyrosine kinase 2): inhibitor; biochemical pActivity 5.94
- FLT3 (fms related receptor tyrosine kinase 3): inhibitor; biochemical pActivity 6.96
- FLT4 (fms related receptor tyrosine kinase 4): inhibitor; biochemical pActivity 6.25
- KDR (kinase insert domain receptor): inhibitor; biochemical pActivity 6.82
- MET (MET proto-oncogene, receptor tyrosine kinase): inhibitor; biochemical pActivity 5.63
- PLK4 (polo like kinase 4): inhibitor; biochemical pActivity 6.06
- RET (ret proto-oncogene): inhibitor; biochemical pActivity 6.15
- TGFBR2 (transforming growth factor beta receptor 2): inhibitor; biochemical pActivity 5.67
- TNK1 (tyrosine kinase non receptor 1): inhibitor; biochemical pActivity 6.45
